sensitive to valinomycin
Schizosaccharomyces pombe, PomBase single-locus phenotype annotations

A phenotype observed in the vegetative growth phase of the life cycle in which cells show increased sensitivity to valinomycin. Cells stop growing (and may die) at a concentration of valinomycin that allows wild type cells to grow.

Identifier: FYPO:0000716
Synonyms: hypersensitive to valinomycin; sensitive to valinomycin during vegetative growth
Parent terms: is a increased sensitivity to chemical during vegetative growth

Genes whose perturbation gives this phenotype (1):
- pmd1 (leptomycin transmembrane transporter Pmd1): pmd1delta (deletion, cell growth assay) PMID:1349418
